# PRDM9 (PR/SET domain 9)

Organism: Homo sapiens
Source: ChEA3 tissue library, ovary
Content: genes co-expressed with the factor in samples of this tissue

Co-expressed genes (300):
CFAP61, RP11-341D18.2, TG, RP11-213G2.1, WDR49, OR52J3, OVOS2P, OR4F4, OR4X1, RP13-157F18.2, GLT6D1, DEFB108A, OR2H1, OR52K1, OR4F17, LACRT, KRTAP20-3, RP11-481N16.1, FABP9, FRMPD2B, OR4F21, OR2T6, OR10A5, IGKV1OR1-1, RIT2,
ZP2, OR52B2, OR6C4, SEMG1, WFDC9, OR8A1, API5P2, OR1B1, OR6C3, OR4C10P, OR52D1, TOPAZ1, OR10A3, TNP1, DEFB109B, CH17-264B6.4, OVCH1, GOLGA8F, CYLC1, ZC2HC1B, PLSCR5, OR6K4P, OR4F3, ELSPBP1, OR4C5,
PLCZ1, AMBN, IFNA4, TAS2R9, OR51D1, NF1P1, OR2T33, OR2W1, ERVV-1, DEFB121, SSU72L3, RGPD8, GABRR3, ADAM7, FAM106C, SPATA31D3, GPRC6A, CPO, UOX, NBPF6, PPIAL4F, SI, RP11-294C11.8, TARDBPP2, UBTFL5,
OR2T4, OR4F7P, OR51G1, OR12D1, DEFB115, LGALS16, DEFB106B, ATP13A5, ZFHX4, OR2AK2, RP11-294C11.1, REXO1L2P, OR2T2, FABP12, RP11-652G5.2, TSBP1, SPANXN4, KIR3DL1, OR52E2, OR5K3, DAZL, RP11-754I20.3, SPINT4, RP11-294C11.9, TTC23L,
GSTA6P, OR4H12P, SLC15A5, RP3-401D24.1, NPIPB9, OR4C13, OR5H1, DEFB108D, OR52I2, LUZP4, KCNK18, PTPN20CP, AC104389.32, OR56B2, RP4-614C10.3, TAS2R7, LALBA, PRAMEF10, SMG1P5, RP11-1396O13.14, GSTA12P, PRAMEF4, TPTE2, OR52B4, SPATA16,
MORC1, PPIAL4E, TRIM64C, ADAD1, OR10J4, OR51B6, OR6C75, SULT1C3, OR1L4, NBPF7P, OR14C36, PARGP1, IL36B, OR10J3, OR6C2, FRMD7, RP11-163O19.10, TAS2R8, TCP11X3P, PDE6C, SAXO1, ENTHD1, TRGJP2, OR52W1, RP11-404J24.1,
OR4K13, OR10K1, REG1B, OR56A5, SPZ1, SPMIP7, CDH12P2, UBTFL7, OR51A7, EI24P2, OR13C3, IL22, OR4N2, POTEB2, PRAMEF6, C18orf63, OR4K8P, KRABD5P1, NF1P2, OR10K2, CT55, ADGRG4, CTD-2132H18.5, BPIFB6, AWAT1,
DDX4, OR10J1, MTCO3P23, OR4C3, UGT2B28, OR4K11P, GPR139, RFX6, DEFB109A, TPTE2P3, OR2M3, OR4A47, TRIM75, DEFB104B, GUCY2F, CPA6, RSPO2, AC125634.1, ANKRD20A1, CH17-13I23.1, OR4Q3, RGPD3, TMPRSS11F, SLCO6A1, MROH2B,
BPIFC, LRRC72, OR8B12, OR52N1, SDR16C6P, OR2M1P, OTOL1, OR4F8P, RP11-45D17.1, BMS1P2, MYO1H, ANKRD30BP1, PSMA8, CTD-3187F8.12, OR10H4, OR4K5, MROH9, RP11-119D9.4, ACCSL, SLC9B1P4, CABS1, MGAM2, UGT2B24P, OR2M2, GRXCR1,
OR51T1, PRAMEF33, RP11-403I13.4, SPANXN3, PPP1R3A, DEFB104A, SPATA31D4, MUC17, NBPF25P, RP11-294C11.11, CR848007.2, CHIA, BMS1P3, DNAH12, RHAG, PATE1, IGKV2D-26, OR1L1, DEFB108B, PRAMEF27, DGAT2L6, OR52A5, SPAM1, PSG11, OR52E5,
NOX3, OR10Z1, HNRNPCL2, TRIM53CP, BMX, KIR3DP1, UGT2B25P, ELAVL4, OR56B1, ASIC5, OR4K1, DPPA3P2, SPDYE22P, OR6K3, ADH5P4, CXorf51B, RP11-656G20.1, PRAMEF31P, TCP11X1, POTEB, LRRC37A4P, SLC9C1, KIR3DL2, TRGJ1, TRGJ2,
GOLGA6L6, RP11-626K17.5, OR2T1, MUC7, OR51K1P, OR4B1, ABBA01000934.1, TRIM51DP, USP17L11, WFDC6, CASP5, RP4-614C10.4, IGKV1OR2-118, GSTA7P, CC2D2B, OR1A2, SLC26A5, OR2T3, TCP11X2, FAM106A, SLC25A31, ANKRD31, ZNF72BP, GYPB, NPSR1
